Gene-disease associations from all sources, text mining included, DisGeNET
Organism: Homo sapiens
Each line gives the genes, then the name.

TRPV4 -> Osteoarthropathy of fingers familial
ASPN, MATN3 -> Osteoarthrosis of the carpometacarpal joint of the thumb
B2M, PTGS2 -> Osteoarticular pain
ERBB3, SMUG1, SOST -> Osteoblastic bone metastases
COL9A2, GABRA1, HMGA2, ECA1 -> Osteochondritis juvenilis
FGFR3 -> Osteochondropathy
CLCN7 -> Osteoclast-Rich Osteopetrosis
PCNT -> Osteodysplastic primordial dwarfism
CRTAP, COX8A -> Osteogenesis Imperfecta Type VII
SERPINF1, PNPLA2, IFITM5 -> Osteogenesis Imperfecta, Type VI
COL1A2 -> Osteogenesis imperfecta with blue sclerae AND normal teeth
COL1A1, COL1A2 -> Osteogenesis imperfecta, recessive perinatal lethal
COL2A1 -> Osteogenesis imperfecta, type 1A
IFITM5, SUCO, COL1A1, SERPINF1 -> Osteogenesis imperfecta, type 5
P3H1, PPIB -> Osteogenesis imperfecta, type VIII
BMP1 -> Osteoid formation disorder
MMP14, DDR2 -> Osteolysis involving bones of the feet
MMP14 -> Osteolysis involving bones of the upper limbs
MMP2, MMP14, MAFB -> Osteolysis involving tarsal bones
MAFB -> Osteolysis, Hereditary, Of Carpal Bones With Or Without Nephropathy
CTSK, LMNA, BANF1, ZMPSTE24 -> Osteolytic defects of the distal phalanges of the hand
GNAS, ACVR1, RUNX2, PTH -> Osteoma cutis
VDR -> Osteomalacia due to vitamin D deficiency
CYP24A1, NR1I2, CYP3A4, VDR -> Osteomalacia secondary to drug
CHI3L1 -> Osteomyelitis due to Staphylococcus aureus
MPV17, MTAP, ATL1 -> Osteomyelitis leading to amputation due to slow healing fractures
CLCN7, TNFSF11, ANO5 -> Osteomyelitis of mandible
CRP, SLC9A6 -> Osteomyelitis of vertebra
PCNA, THPO -> Osteomyelofibrosis
BCR -> Osteomyelosclerosis
APEX1, ACE, HAP1 -> Osteonecrosis of Jaw
AMER1, PORCN -> Osteopathia striata
AMER1 -> Osteopathia striata cranial sclerosis
ACVR2A, GH1, PTH, PTRH1 -> Osteopenia due to disuse
REN -> Osteopenia periarticular
CLCN7, PLEKHM1, TCIRG1 -> Osteopetrosis - intermediate type
CLCN7, TNFSF11, FERMT3, IFNG -> Osteopetrosis Autosomal Dominant Type 2
OSTM1 -> Osteopetrosis and infantile neuroaxonal dystrophy
TCIRG1, CCDC154 -> Osteopetrosis, Autosomal Recessive 1
CLCN7 -> Osteopetrosis, Autosomal Recessive 4
